Organism: Mus musculus
Source: Gene Ontology annotations
Aspect: biological process
Evidence codes: IBA biological aspect of ancestor; IEA electronic annotation; ISO sequence orthology

Genes annotated directly (5):
- Klrd1 (killer cell lectin-like receptor, subfamily D, member 1): acts upstream of or within, ISO | involved in, IBA; IEA; ISO
- Klre1 (killer cell lectin-like receptor family E member 1): involved in, IBA
- Klri1 (killer cell lectin-like receptor family I member 1): involved in, IBA
- Klri2 (killer cell lectin-like receptor family I member 2): involved in, IBA
- Tyrobp (TYRO protein tyrosine kinase binding protein): involved in, IEA; ISO

Further genes annotated to more specific terms (39):
Kctd9 Raet1b Rab27a Vav1 Nectin2 Cd2 Plekhm2 Gzmb H60c Lyst Pik3cb Raet1a Ptpn6 Fcgr4 Cebpg Stx11 Coro1a Nfkbiz Nkg7 Raet1e Gzmc Pvr Vamp7 Grb2 Prdx1
Raet1c Il18 Unc13d Cd226 Klrk1 Rnf19b Arl8b Hcst Inpp5d H60b Tigit Kif5b Raet1d Pik3r1

GO term: natural killer cell mediated immunity
The promotion of an immune response by natural killer cells through direct recognition of target cells or through the release of cytokines.
Identifier: GO:0002228
Synonyms: NK cell mediated immunity
Parent terms: is a lymphocyte mediated immunity; is a innate immune response
Child terms with annotated genes: natural killer cell mediated immune response to tumor cell (1); natural killer cell mediated cytotoxicity (39)
